GO term: D-glucose:sodium symporter activity
Species: Xenopus tropicalis
Database: Gene Ontology annotations
Description: Enables the transfer of a solute or solutes from one side of a membrane to the other according to the reaction: D-glucose(out) + Na+(out) = D-glucose(in) + Na+(in).
Identifier: GO:0005412
Synonyms: glucose:sodium symporter activity; sodium/glucose symporter activity
Parent terms: is a carbohydrate:monoatomic cation symporter activity; is a solute:sodium symporter activity; is a D-glucose transmembrane transporter activity
Aspect: molecular function
Evidence codes: IBA biological aspect of ancestor

Genes annotated directly (1):
- slc5a2 (solute carrier family 5 (sodium/glucose cotransporter), member 2): enables, IBA
